neurodegenerative disease
Homo sapiens, GenCC gene-disease validity submissions

Identifier: MONDO:0005559

Genes (2):
- MMS19 (MMS19 cytosolic iron-sulfur assembly component): limited (autosomal recessive, PanelApp Australia) PMID:38411040
- IRF2BPL (interferon regulatory factor 2 binding protein like): definitive (autosomal dominant, ClinGen) PMID:30057031 PMID:30166628
